Organism: Homo sapiens
Source: Rat Genome Database disease ontology annotations
Evidence codes: IAGP association of genotype and phenotype

Genes annotated directly (1):
- ACER3 (alkaline ceramidase 3): IAGP from ClinVar; IAGP from OMIM; IAGP from ClinVar PMID:25741868; 3 more

Disease: early childhood-onset progressive leukodystrophy
A leukodystrophy characterized by infantile onset of stagnation and regression of motor and language development progressing to complete lack of communication and purposeful movement that has material basis in homozygous mutation in the ACER3 gene on chromosome 11q13.
Identifier: DOID:0070744
Synonyms: ACER3-related condition; alkaline ceramidase 3 deficiency; early childhood-onset progressive leukodystrophy; PLDECO
Parent terms: is a autosomal recessive disease; is a leukodystrophy
